Organism: Homo sapiens
Source: miEAA, KEGG mature

microRNAs (848):
hsa-miR-3161, hsa-miR-181d-3p, hsa-miR-206, hsa-miR-6800-3p, hsa-miR-410-3p, hsa-miR-188-5p, hsa-miR-6754-5p, hsa-miR-6866-3p, hsa-miR-6805-3p, hsa-miR-519b-3p, hsa-miR-125b-5p, hsa-miR-196a-3p, hsa-miR-141-3p, hsa-miR-1292-3p, hsa-miR-651-5p, hsa-miR-5692c, hsa-miR-6891-3p, hsa-miR-128-3p, hsa-miR-296-3p, hsa-miR-4726-5p, hsa-miR-499b-3p, hsa-miR-548au-5p, hsa-miR-4270, hsa-miR-6715b-5p, hsa-miR-5580-5p,
hsa-miR-6864-3p, hsa-miR-186-5p, hsa-miR-548ay-3p, hsa-miR-628-3p, hsa-miR-3137, hsa-miR-4434, hsa-miR-106a-3p, hsa-miR-5703, hsa-miR-5003-5p, hsa-miR-19b-3p, hsa-miR-499a-3p, hsa-miR-137-3p, hsa-miR-593-3p, hsa-miR-3064-3p, hsa-miR-331-3p, hsa-miR-302a-5p, hsa-miR-484, hsa-miR-4670-3p, hsa-miR-335-5p, hsa-miR-873-3p, hsa-miR-4458, hsa-miR-592, hsa-miR-6867-5p, hsa-miR-1226-3p, hsa-miR-202-3p,
hsa-miR-5089-5p, hsa-miR-146b-5p, hsa-miR-503-3p, hsa-miR-6769a-3p, hsa-miR-219a-1-3p, hsa-miR-665, hsa-miR-6890-3p, hsa-miR-200c-5p, hsa-miR-5003-3p, hsa-miR-6832-5p, hsa-miR-1307-3p, hsa-miR-302c-3p, hsa-miR-134-5p, hsa-miR-4306, hsa-miR-1248, hsa-miR-5692b, hsa-miR-4778-5p, hsa-miR-340-5p, hsa-miR-365a-5p, hsa-miR-4539, hsa-miR-96-3p, hsa-miR-629-5p, hsa-miR-1285-3p, hsa-miR-504-5p, hsa-miR-578,
hsa-miR-3119, hsa-miR-620, hsa-miR-548e-3p, hsa-miR-4315, hsa-miR-548ar-3p, hsa-miR-4500, hsa-miR-2276-5p, hsa-miR-4487, hsa-miR-6835-3p, hsa-miR-6833-3p, hsa-miR-4738-3p, hsa-miR-6769b-3p, hsa-miR-6077, hsa-miR-509-3-5p, hsa-miR-4287, hsa-miR-3135b, hsa-miR-136-5p, hsa-miR-548ao-3p, hsa-miR-4473, hsa-miR-181a-5p, hsa-miR-1267, hsa-miR-6747-5p, hsa-miR-9-5p, hsa-miR-5579-3p, hsa-miR-6133,
hsa-miR-6795-3p, hsa-miR-4305, hsa-miR-4481, hsa-miR-6731-5p, hsa-miR-6809-3p, hsa-miR-6764-5p, hsa-miR-100-5p, hsa-miR-4662b, hsa-miR-3688-3p, hsa-miR-548a-3p, hsa-miR-4704-3p, hsa-miR-7845-5p, hsa-miR-6808-3p, hsa-miR-7977, hsa-miR-187-3p, hsa-miR-4798-5p, hsa-miR-6883-3p, hsa-miR-4739, hsa-miR-4756-3p, hsa-miR-200a-3p, hsa-miR-6795-5p, hsa-miR-500b-3p, hsa-miR-6760-3p, hsa-miR-5093, hsa-miR-3122,
hsa-miR-3117-5p, hsa-miR-193b-3p, hsa-miR-4795-5p, hsa-miR-148b-3p, hsa-miR-361-3p, hsa-miR-520h, hsa-miR-548f-3p, hsa-miR-4720-3p, hsa-miR-508-5p, hsa-miR-150-5p, hsa-miR-6785-5p, hsa-miR-4269, hsa-miR-6806-3p, hsa-miR-485-5p, hsa-miR-562, hsa-miR-204-5p, hsa-miR-4693-3p, hsa-miR-186-3p, hsa-miR-125a-3p, hsa-miR-4330, hsa-miR-325, hsa-miR-520f-3p, hsa-miR-101-5p, hsa-miR-660-3p, hsa-miR-3620-3p,
hsa-miR-6877-3p, hsa-miR-6778-5p, hsa-miR-6888-3p, hsa-miR-3529-3p, hsa-miR-1233-5p, hsa-miR-4327, hsa-miR-548x-3p, hsa-miR-6514-3p, hsa-miR-548z, hsa-miR-4774-3p, hsa-miR-8485, hsa-miR-6130, hsa-miR-7843-3p, hsa-miR-4732-5p, hsa-miR-450a-1-3p, hsa-miR-6889-3p, hsa-miR-29a-5p, hsa-miR-6837-5p, hsa-miR-3685, hsa-miR-550a-3p, hsa-miR-3650, hsa-miR-4293, hsa-miR-4723-3p, hsa-miR-4455, hsa-miR-6732-5p,
hsa-miR-4638-5p, hsa-miR-4701-3p, hsa-miR-6736-5p, hsa-miR-2277-3p, hsa-miR-548as-5p, hsa-miR-122-5p, hsa-miR-5697, hsa-miR-520b-3p, hsa-miR-4272, hsa-miR-597-5p, hsa-miR-520g-3p, hsa-miR-3065-5p, hsa-miR-570-3p, hsa-let-7i-5p, hsa-miR-548w, hsa-miR-605-5p, hsa-miR-6790-3p, hsa-miR-2681-3p, hsa-miR-4708-5p, hsa-miR-548aj-3p, hsa-miR-4435, hsa-miR-3136-5p, hsa-miR-3924, hsa-miR-1306-3p, hsa-miR-7156-3p,
hsa-let-7a-5p, hsa-miR-126-3p, hsa-miR-146a-5p, hsa-miR-9500, hsa-miR-5088-3p, hsa-miR-3194-5p, hsa-miR-301a-3p, hsa-miR-4701-5p, hsa-miR-548i, hsa-miR-517-5p, hsa-miR-3941, hsa-miR-625-5p, hsa-miR-2355-3p, hsa-miR-548ah-5p, hsa-miR-5192, hsa-let-7b-5p, hsa-let-7c-3p, hsa-miR-548b-3p, hsa-miR-4423-5p, hsa-miR-5002-5p, hsa-miR-4300, hsa-miR-3199, hsa-miR-383-3p, hsa-miR-3689a-3p, hsa-miR-6873-3p,
hsa-miR-4635, hsa-miR-548y, hsa-miR-7151-3p, hsa-miR-365a-3p, hsa-miR-6730-3p, hsa-miR-7113-5p, hsa-miR-663a, hsa-miR-4747-5p, hsa-miR-367-3p, hsa-miR-3908, hsa-miR-6797-5p, hsa-miR-5187-3p, hsa-miR-4764-5p, hsa-miR-548j-3p, hsa-miR-515-5p, hsa-miR-1273h-5p, hsa-miR-920, hsa-miR-4292, hsa-miR-4295, hsa-miR-483-3p, hsa-miR-4279, hsa-miR-6073, hsa-miR-3149, hsa-miR-6845-3p, hsa-miR-8085,
hsa-miR-3160-3p, hsa-miR-6860, hsa-miR-6853-5p, hsa-miR-4683, hsa-miR-6500-3p, hsa-miR-5591-5p, hsa-miR-640, hsa-miR-7110-3p, hsa-miR-548o-5p, hsa-miR-6818-3p, hsa-miR-6832-3p, hsa-miR-3120-5p, hsa-miR-6127, hsa-miR-5696, hsa-let-7g-5p, hsa-miR-3156-3p, hsa-miR-6887-5p, hsa-miR-373-3p, hsa-miR-6834-5p, hsa-miR-548ab, hsa-miR-92a-3p, hsa-miR-548d-5p, hsa-miR-6883-5p, hsa-miR-6778-3p, hsa-miR-3201,
hsa-miR-4465, hsa-miR-4524a-3p, hsa-miR-215-5p, hsa-miR-6770-5p, hsa-miR-7847-3p, hsa-miR-302d-3p, hsa-miR-223-3p, hsa-miR-31-5p, hsa-miR-7-5p, hsa-miR-3667-3p, hsa-miR-3187-5p, hsa-miR-181d-5p, hsa-miR-504-3p, hsa-miR-302b-3p, hsa-miR-221-3p, hsa-miR-1236-3p, hsa-miR-632, hsa-miR-6740-3p, hsa-miR-8055, hsa-miR-6819-3p, hsa-miR-7110-5p, hsa-miR-590-3p, hsa-miR-6878-3p, hsa-miR-449b-3p, hsa-miR-6508-3p,
hsa-miR-1260a, hsa-miR-526b-3p, hsa-miR-4513, hsa-miR-629-3p, hsa-miR-877-3p, hsa-miR-4522, hsa-miR-1225-3p, hsa-miR-548p, hsa-let-7g-3p, hsa-miR-30a-3p, hsa-miR-21-5p, hsa-miR-6726-5p, hsa-miR-8054, hsa-miR-5010-3p, hsa-miR-653-5p, hsa-miR-4661-5p, hsa-miR-4659a-3p, hsa-miR-4749-3p, hsa-miR-6849-3p, hsa-miR-376c-3p, hsa-miR-4768-3p, hsa-miR-19a-3p, hsa-miR-744-3p, hsa-miR-603, hsa-miR-5193,
hsa-miR-542-3p, hsa-miR-4731-5p, hsa-miR-3934-5p, hsa-miR-212-5p, hsa-miR-548l, hsa-miR-367-5p, hsa-miR-6516-5p, hsa-miR-143-3p, hsa-miR-4319, hsa-miR-3183, hsa-miR-8064, hsa-miR-28-5p, hsa-miR-6802-3p, hsa-miR-411-5p, hsa-miR-564, hsa-miR-1303, hsa-miR-6513-5p, hsa-miR-516b-5p, hsa-miR-4316, hsa-miR-1207-5p, hsa-miR-1208, hsa-miR-3652, hsa-miR-514b-5p, hsa-miR-6878-5p, hsa-miR-17-5p,
hsa-miR-34c-5p, hsa-miR-505-3p, hsa-miR-3681-3p, hsa-miR-4659b-3p, hsa-miR-454-3p, hsa-let-7e-5p, hsa-miR-6512-3p, hsa-miR-451a, hsa-miR-558, hsa-miR-548c-3p, hsa-miR-624-3p, hsa-miR-548av-5p, hsa-miR-4511, hsa-miR-25-3p, hsa-miR-548b-5p, hsa-miR-302e, hsa-miR-150-3p, hsa-miR-4735-5p, hsa-miR-615-3p, hsa-miR-146a-3p, hsa-miR-4685-3p, hsa-miR-205-5p, hsa-miR-155-5p, hsa-miR-4793-3p, hsa-miR-2276-3p,
hsa-miR-1271-5p, hsa-miR-3139, hsa-miR-5589-3p, hsa-miR-6875-5p, hsa-miR-4454, hsa-miR-7852-3p, hsa-miR-149-5p, hsa-miR-192-5p, hsa-miR-520e-3p, hsa-miR-4426, hsa-miR-766-3p, hsa-miR-6840-3p, hsa-miR-3689b-3p, hsa-miR-30b-3p, hsa-miR-519c-3p, hsa-miR-4663, hsa-miR-3150b-3p, hsa-miR-518a-3p, hsa-miR-4795-3p, hsa-miR-4789-5p, hsa-miR-548at-3p, hsa-miR-661, hsa-miR-30e-5p, hsa-miR-26a-5p, hsa-miR-1265,
hsa-miR-769-5p, hsa-miR-588, hsa-miR-7154-3p, hsa-miR-144-3p, hsa-miR-1915-3p, hsa-miR-214-5p, hsa-miR-708-5p, hsa-miR-4753-5p, hsa-miR-548aq-5p, hsa-miR-32-5p, hsa-miR-4422, hsa-miR-548a-5p, hsa-miR-1277-3p, hsa-miR-548h-5p, hsa-miR-3976, hsa-miR-6737-3p, hsa-miR-6165, hsa-miR-4770, hsa-miR-4790-5p, hsa-miR-5680, hsa-miR-301b-3p, hsa-miR-532-5p, hsa-miR-513c-5p, hsa-miR-5706, hsa-miR-6742-3p,
hsa-miR-130a-3p, hsa-miR-3929, hsa-miR-106b-5p, hsa-miR-4533, hsa-miR-6732-3p, hsa-miR-4510, hsa-miR-3614-5p, hsa-miR-490-5p, hsa-miR-181c-5p, hsa-miR-764, hsa-miR-4294, hsa-miR-1247-3p, hsa-miR-1-3p, hsa-miR-30a-5p, hsa-miR-4252, hsa-miR-1270, hsa-miR-5695, hsa-miR-4469, hsa-miR-8082, hsa-miR-195-5p, hsa-miR-767-5p, hsa-miR-1537-3p, hsa-miR-6868-3p, hsa-miR-448, hsa-miR-4650-3p,
hsa-miR-6884-3p, hsa-miR-3152-5p, hsa-miR-520a-3p, hsa-miR-4711-3p, hsa-miR-3619-3p, hsa-miR-4328, hsa-miR-1255b-5p, hsa-miR-24-3p, hsa-miR-5589-5p, hsa-miR-548ac, hsa-miR-3942-5p, hsa-miR-124-3p, hsa-miR-6842-5p, hsa-miR-1260b, hsa-miR-6884-5p, hsa-miR-15a-5p, hsa-miR-499b-5p, hsa-miR-27b-3p, hsa-miR-1245a, hsa-miR-155-3p, hsa-miR-494-5p, hsa-miR-4438, hsa-miR-6728-3p, hsa-miR-5087, hsa-miR-181b-5p,
hsa-miR-559, hsa-miR-125a-5p, hsa-miR-4478, hsa-miR-548d-3p, hsa-miR-6811-3p, hsa-miR-887-5p, hsa-miR-3972, hsa-miR-6730-5p, hsa-miR-6821-3p, hsa-miR-4302, hsa-miR-6812-3p, hsa-miR-4494, hsa-miR-4753-3p, hsa-miR-619-5p, hsa-miR-4758-5p, hsa-miR-8079, hsa-miR-6729-3p, hsa-miR-4703-5p, hsa-miR-519d-3p, hsa-miR-1304-3p, hsa-miR-765, hsa-miR-15b-3p, hsa-miR-152-3p, hsa-miR-7703, hsa-miR-4728-5p,
hsa-miR-6747-3p, hsa-miR-139-5p, hsa-miR-548bb-3p, hsa-miR-26b-5p, hsa-miR-1321, hsa-miR-224-5p, hsa-miR-548c-5p, hsa-miR-3191-5p, hsa-miR-6856-5p, hsa-miR-4647, hsa-miR-362-3p, hsa-miR-5011-5p, hsa-miR-4695-3p, hsa-miR-4778-3p, hsa-miR-15a-3p, hsa-miR-511-3p, hsa-miR-23a-3p, hsa-miR-130b-3p, hsa-miR-135b-3p, hsa-miR-548ar-5p, hsa-miR-1224-3p, hsa-miR-511-5p, hsa-miR-363-3p, hsa-miR-6509-5p, hsa-miR-616-3p,
hsa-miR-6867-3p, hsa-miR-4722-5p, hsa-miR-556-5p, hsa-miR-3202, hsa-miR-6088, hsa-miR-3074-5p, hsa-miR-4784, hsa-miR-20b-5p, hsa-miR-6514-5p, hsa-miR-5190, hsa-miR-190a-3p, hsa-miR-6734-3p, hsa-miR-6825-5p, hsa-miR-4722-3p, hsa-miR-548bb-5p, hsa-miR-6754-3p, hsa-miR-302a-3p, hsa-miR-6741-3p, hsa-miR-607, hsa-miR-6079, hsa-miR-3182, hsa-miR-188-3p, hsa-miR-1229-3p, hsa-miR-3666, hsa-miR-495-3p,
hsa-miR-5197-5p, hsa-miR-92b-3p, hsa-miR-940, hsa-miR-3124-3p, hsa-miR-4667-3p, hsa-miR-384, hsa-miR-450b-3p, hsa-miR-1249-5p, hsa-let-7f-5p, hsa-miR-548ah-3p, hsa-miR-216a-3p, hsa-miR-335-3p, hsa-miR-1238-5p, hsa-miR-4791, hsa-miR-3691-3p, hsa-miR-4726-3p, hsa-miR-6870-5p, hsa-miR-93-3p, hsa-miR-6752-5p, hsa-miR-3605-5p, hsa-miR-582-5p, hsa-miR-4692, hsa-miR-1297, hsa-miR-6852-3p, hsa-miR-3133,
hsa-miR-548ak, hsa-miR-4766-3p, hsa-miR-25-5p, hsa-miR-4768-5p, hsa-miR-7850-5p, hsa-miR-101-3p, hsa-miR-1237-3p, hsa-miR-2114-5p, hsa-miR-3909, hsa-miR-107, hsa-miR-6799-5p, hsa-miR-5698, hsa-miR-512-3p, hsa-miR-6813-3p, hsa-miR-4716-3p, hsa-miR-455-3p, hsa-miR-6720-5p, hsa-miR-223-5p, hsa-miR-4441, hsa-miR-8052, hsa-miR-6499-3p, hsa-let-7d-5p, hsa-miR-299-3p, hsa-miR-6744-5p, hsa-miR-4288,
hsa-miR-6129, hsa-miR-6765-3p, hsa-miR-4793-5p, hsa-miR-6895-3p, hsa-miR-3198, hsa-miR-4418, hsa-miR-4715-3p, hsa-miR-4439, hsa-miR-346, hsa-miR-6857-3p, hsa-miR-1262, hsa-miR-5688, hsa-miR-214-3p, hsa-miR-5008-3p, hsa-miR-7157-3p, hsa-miR-20b-3p, hsa-miR-4430, hsa-miR-5189-5p, hsa-miR-527, hsa-miR-6823-5p, hsa-miR-4695-5p, hsa-miR-519a-3p, hsa-miR-618, hsa-miR-6892-3p, hsa-miR-5009-3p,
hsa-miR-126-5p, hsa-miR-34b-3p, hsa-miR-378a-5p, hsa-miR-93-5p, hsa-miR-6780a-5p, hsa-miR-4757-5p, hsa-miR-194-5p, hsa-miR-6837-3p, hsa-miR-5581-5p, hsa-miR-7152-5p, hsa-miR-372-3p, hsa-miR-4501, hsa-miR-30c-5p, hsa-miR-509-5p, hsa-miR-1255a, hsa-miR-4782-5p, hsa-miR-138-5p, hsa-miR-34a-5p, hsa-miR-452-5p, hsa-miR-4775, hsa-miR-329-3p, hsa-miR-7152-3p, hsa-miR-1-5p, hsa-miR-374a-5p, hsa-miR-4797-5p,
hsa-miR-30c-2-3p, hsa-miR-130b-5p, hsa-miR-6807-5p, hsa-miR-6744-3p, hsa-miR-4786-5p, hsa-miR-3672, hsa-miR-6776-5p, hsa-miR-532-3p, hsa-miR-4297, hsa-miR-548ae-5p, hsa-miR-4729, hsa-miR-5684, hsa-miR-519e-5p, hsa-miR-548ad-5p, hsa-miR-6887-3p, hsa-miR-133b, hsa-miR-548au-3p, hsa-miR-769-3p, hsa-miR-7161-5p, hsa-miR-3194-3p, hsa-miR-488-5p, hsa-miR-676-3p, hsa-miR-197-3p, hsa-miR-140-3p, hsa-miR-129-5p,
hsa-miR-6836-3p, hsa-miR-612, hsa-miR-4742-5p, hsa-miR-5582-3p, hsa-miR-22-3p, hsa-miR-449a, hsa-miR-142-3p, hsa-miR-203a-3p, hsa-miR-6749-3p, hsa-miR-4529-5p, hsa-miR-548j-5p, hsa-miR-8068, hsa-miR-1277-5p, hsa-miR-4308, hsa-miR-4644, hsa-miR-6855-3p, hsa-miR-642a-5p, hsa-miR-4756-5p, hsa-miR-3664-5p, hsa-miR-3691-5p, hsa-miR-548h-3p, hsa-miR-583, hsa-miR-7111-5p, hsa-miR-4640-5p, hsa-miR-4723-5p,
hsa-miR-183-5p, hsa-miR-1294, hsa-miR-30b-5p, hsa-miR-331-5p, hsa-miR-6768-3p, hsa-let-7c-5p, hsa-miR-6727-3p, hsa-miR-20a-5p, hsa-miR-184, hsa-miR-494-3p, hsa-miR-520c-3p, hsa-miR-96-5p, hsa-miR-30c-1-3p, hsa-miR-1231, hsa-miR-222-3p, hsa-miR-6501-5p, hsa-miR-6794-5p, hsa-miR-939-3p, hsa-miR-449b-5p, hsa-miR-6894-5p, hsa-miR-4677-3p, hsa-miR-323a-3p, hsa-miR-106a-5p, hsa-miR-4284, hsa-miR-6504-3p,
hsa-miR-6779-5p, hsa-miR-4446-5p, hsa-miR-211-5p, hsa-miR-6791-5p, hsa-miR-630, hsa-miR-30d-5p, hsa-miR-766-5p, hsa-miR-100-3p, hsa-miR-1228-3p, hsa-miR-519d-5p, hsa-miR-369-3p, hsa-miR-548ay-5p, hsa-miR-127-5p, hsa-miR-190b-5p, hsa-miR-6760-5p, hsa-miR-3174, hsa-miR-6817-3p, hsa-miR-98-5p, hsa-miR-518a-5p, hsa-miR-6506-5p, hsa-miR-5187-5p, hsa-miR-6089, hsa-miR-548ae-3p, hsa-miR-3126-5p, hsa-miR-4480,
hsa-miR-548am-3p, hsa-miR-3692-5p, hsa-miR-3667-5p, hsa-miR-6715b-3p, hsa-miR-185-5p, hsa-miR-142-5p, hsa-miR-496, hsa-miR-6507-3p, hsa-miR-1184, hsa-miR-4798-3p, hsa-miR-3164, hsa-miR-6758-5p, hsa-miR-4534, hsa-miR-6074, hsa-miR-9-3p, hsa-miR-1199-5p, hsa-miR-7113-3p, hsa-miR-2392, hsa-miR-548q, hsa-miR-1202, hsa-miR-3177-5p, hsa-miR-548m, hsa-miR-520d-3p, hsa-miR-3919, hsa-miR-3118,
hsa-miR-3655, hsa-miR-4685-5p, hsa-miR-221-5p, hsa-miR-425-5p, hsa-miR-4804-3p, hsa-miR-3187-3p, hsa-miR-548k, hsa-miR-942-5p, hsa-miR-4678, hsa-miR-199a-5p, hsa-miR-548am-5p, hsa-miR-3913-3p, hsa-miR-3689d, hsa-miR-3175, hsa-miR-4777-5p, hsa-miR-4705, hsa-miR-6820-3p, hsa-miR-4680-5p, hsa-miR-6798-5p, hsa-miR-16-5p, hsa-miR-2278, hsa-miR-3928-5p, hsa-miR-6826-3p, hsa-miR-656-3p, hsa-miR-4433b-5p,
hsa-miR-4514, hsa-miR-4524b-3p, hsa-miR-4309, hsa-miR-412-3p, hsa-miR-2052, hsa-miR-454-5p, hsa-miR-182-5p, hsa-miR-548s, hsa-miR-365b-5p, hsa-miR-5586-3p, hsa-miR-193a-3p, hsa-miR-548aq-3p, hsa-miR-4772-3p, hsa-miR-6071, hsa-miR-8063, hsa-miR-548ap-5p, hsa-miR-374b-5p, hsa-miR-4713-5p, hsa-miR-6515-3p, hsa-miR-4633-5p, hsa-miR-1289, hsa-miR-1183, hsa-miR-143-5p, hsa-miR-3609, hsa-miR-5196-5p,
hsa-miR-622, hsa-miR-510-3p, hsa-miR-190a-5p, hsa-miR-4748, hsa-miR-6751-3p, hsa-miR-4516, hsa-miR-892a, hsa-miR-6879-3p, hsa-miR-6788-5p, hsa-miR-27b-5p, hsa-miR-3913-5p, hsa-miR-627-3p, hsa-miR-7973, hsa-miR-548az-3p, hsa-miR-7106-5p, hsa-miR-149-3p, hsa-miR-5590-3p, hsa-miR-4745-5p, hsa-miR-5691, hsa-miR-4464, hsa-miR-5088-5p, hsa-miR-6072, hsa-miR-3689c

microRNA set: Viral protein interaction with cytokine and cytokine receptor
